Organism: Mus musculus
Source: Enrichr library MGI Mammalian Phenotype Level 4 2024
Set type: genes associated with a phenotype
Resource: http://www.informatics.jax.org/

Genes (22):
- Ash1l (ASH1 like histone lysine methyltransferase)
- Bmal1 (basic helix-loop-helix ARNT like 1)
- Dsg4 (desmoglein 4)
- Enpp1 (ectonucleotide pyrophosphatase/phosphodiesterase 1)
- Eprs1 (glutamyl-prolyl-tRNA synthetase 1)
- Fmo5 (flavin containing monooxygenase 5)
- G0s2 (G0/G1 switch gene 2)
- Gcgr (glucagon receptor)
- Hat1 (histone aminotransferase 1)
- Ifrd1 (interferon-related developmental regulator 1)
- Ifrd2 (interferon-related developmental regulator 2)
- Lmna (lamin A)
- Lypd3 (Ly6/Plaur domain containing 3)
- Mbd5 (methyl-CpG binding domain protein 5)
- Nqo1 (NAD(P)H dehydrogenase, quinone 1)
- Pck1 (phosphoenolpyruvate carboxykinase 1, cytosolic)
- Pdyn (prodynorphin)
- Plvap (plasmalemma vesicle associated protein)
- Reep1 (receptor accessory protein 1)
- Sh3pxd2b (SH3 and PX domains 2B)
- Xdh (xanthine dehydrogenase)
- Tns2 (tensin 2)

Gene list: Decreased Abdominal Adipose Tissue Amount MP:0008853
